Organism: Homo sapiens
Source: Enrichr library GO Molecular Function 2026
Set type: genes annotated to a Gene Ontology molecular function
Resource: http://www.geneontology.org/

Genes (17):
- LY6G6D (lymphocyte antigen 6 family member G6D)
- PATE4 (prostate and testis expressed 4)
- LY6E (lymphocyte antigen 6 family member E)
- LYPD6B (LY6/PLAUR domain containing 6B)
- CDK5 (cyclin dependent kinase 5)
- PSCA (prostate stem cell antigen)
- LYPD1 (LY6/PLAUR domain containing 1)
- LYPD6 (LY6/PLAUR domain containing 6)
- SPDYE11 (speedy/RINGO cell cycle regulator family member E11)
- TMEM35A (transmembrane protein 35A)
- LY6H (lymphocyte antigen 6 family member H)
- LYNX1 (Ly6/neurotoxin 1)
- APP (amyloid beta precursor protein)
- SLURP1 (secreted LY6/PLAUR domain containing 1)
- LY6S (lymphocyte antigen 6 family member S)
- SLURP2 (secreted LY6/PLAUR domain containing 2)
- AGRN (agrin)

Set: Acetylcholine Receptor Regulator Activity (GO:0030548)
